Transcription factor: BPTF (bromodomain PHD finger transcription factor)
Species: Homo sapiens
Database: ChEA3 tissue library, other lower GI
Content: genes co-expressed with the factor in samples of this tissue

Co-expressed genes (300):
KMT2C, MGA, NOPCHAP1, CPLANE1, PSMD10P1, TET2, TIGD1, ASH1L, FGF13, ALMS1, SHPRH, CLN5, TAS2R30, USP34, BAZ2B, RNF138P1, KMT2A, VPS13B, MBD5, TMEM14EP, RP11-1264N5.1, RP11-631M6.3, FBXO15, ADAM32, SHOC1,
AC008072.1, THADA, KIAA0825, RP1-37M3.8, GADL1, CCDC169, MACF1, MYO9A, RP11-484L7.2, DDX18P5, RALGAPA1, RP11-274J7.3, ANKRD17, ZNF445, UNC80, PHB1P2, NSD1, RP11-631M21.7, INTU, RP11-393I2.2, BIRC6, AP004289.1, RP11-351O1.4, NF1, DDHD1,
TRAPPC3L, TAS2R3, MDN1, ARID1B, CYP46A1, RP11-749H20.3, RP11-157K17.5, ZBED6, RP11-474L11.5, PCM1, PLEKHA5, KYNU, RP11-52I18.1, RP11-453N18.1, RP11-39E3.5, SETD2, RP11-775J23.2, DDX18P1, SMAD2, TPR, RP11-329J18.4, AC104058.1, DYNC2H1, HYDIN2, RP11-539G18.1,
AC092881.1, MYCBP2, ZNF280D, TAS2R64P, LCLAT1, RPAP2, UTRN, UBR5, RP11-317B17.4, CYB5R4, ZNF451, ATM, SMG1P3, AL023806.1, SLC2A3P4, PRDX3P4, ZC3H11D, MAPK6P3, GOLGB1, BLTP1, CFAP69, CHD2, AP002962.1, SACK1A, PHF14,
RP11-536C10.3, AC109631.1, RP4-591B8.2, SMG1, HERC1, AC000367.1, ERCC6L2, RP11-455G16.1, PDHA1P1, AC124312.1, HSPE1P11, AC006994.1, SRD5A1, RP11-680L20.1, USP17L7, SCAF8, ERVW-1, MARK2P8, ARID2, CTD-2554C21.2, RP11-315D13.1, TP53BP1, LHFPL5, WFDC12, SETD5,
PRH2, ADGRA3, ZNF638, ZNF670-ZNF695, RP11-177N22.2, NANOGP5, TPH2, DST, PRDM5, SPG11, RP11-432B6.1, PHF3, TAS2R13, RP11-95J11.1, FOCAD, ZNF562, DOCK7, ZNF460, TECRL, CHCHD4P5, FCRL5, SZT2, OSTCP8, RP11-767N6.2, LRBA,
IQCF3, RP11-182I10.2, RTTN, RP11-508N12.3, CCDC144BP, RP11-75A9.3, COA1, TRPS1, BRWD1, ZNF471, WDFY3, RP11-95I19.2, RP11-420A21.1, SYNE1, RP11-330C7.3, CTD-2540L5.9, XRCC2, DUTP7, B4GALNT2, MMS22L, BLOC1S5-TXNDC5, RPL7P14, RAB11FIP1P1, SNRPGP18, NFX1,
RP11-124L9.2, ATP6V1G1P4, UBE2CP1, RP4-620E11.4, RP11-801G16.2, PGBD2, BRD10, ZNF480, ZNF121, RIF1, ZBTB37, RAD51B, TASOR2, FTH1P25, NIPBL, PTCH2, UGGT2, EFHC1, MLH3, POU5F2, RALGAPA1P1, ZNF37A, HECTD1, AL138479.3, VPS8,
ZNF292, RP11-506H20.2, JMJD1C, SPATA6L, INTS6, ITPR2, KDM5A, ZNF333, CLASP2, FER, DELEC1, TTC7B, RP11-22B10.3, AKR1B15, RP11-301M17.2, MTRNR2L1, TRIP11, ERCC6, ATF7IP, DNAH14, TNRC6B, TPRXL, TAS2R15P, SETX, RP11-180P8.4,
KCNV1, STARD9, TMC2, RP11-406H23.5, TAS2R50, AC002400.1, AP004290.1, RP11-72B4.2, AC159540.14, PRR14L, RP11-373N22.4, RP11-21M7.2, LRP6, WFDC11, SON, RP11-809N8.6, GTF2F2P1, RPL36AP41, PRKDC, RAD17P2, FRK, TRIP12, ZBTB20, RP11-201O14.2, INVS,
AC096921.2, ATP6V0E1P1, TOGARAM1, AC003989.3, CCNB2P1, PHF20L1, AP000769.1, RP11-797J4.1, RPS29P22, VPS13C, TXNP6, NEGR1, MRTFB, CTC-250P20.1, SRMP2, TET1, PIK3C3, CFL1P1, RABGAP1, PNPLA5, ZSCAN30, SETP10, RP11-231N9.1, PUS7L, IGFL4,
NXNL2, PSME4, COL10A1, RP11-86K22.1, AC069063.2, RP11-556O9.4, ZC3H14, RP11-1029M24.4, KCTD4, SPICE1, ARHGEF12, UNC5C, RP11-1060J15.3, AC097721.1, AC004945.1, POFUT3, SECISBP2, UBR3, SERPINA10, TAS2R18P, RPS4XP5, RNF169, CEP192, CCDC125, ATR
